Organism: Homo sapiens
Source: miEAA, miRTarBase mature

microRNAs (37):
hsa-miR-4496, hsa-miR-219a-2-3p, hsa-miR-203a-3p, hsa-miR-7159-5p, hsa-miR-19b-3p, hsa-miR-4680-3p, hsa-miR-520g-3p, hsa-miR-195-5p, hsa-miR-5692c, hsa-miR-15a-5p, hsa-miR-3942-5p, hsa-miR-421, hsa-miR-5692a, hsa-miR-19a-3p, hsa-miR-424-5p, hsa-miR-15b-5p, hsa-miR-548ah-5p, hsa-miR-16-5p, hsa-miR-6826-5p, hsa-miR-6838-5p, hsa-miR-335-5p, hsa-miR-6074, hsa-miR-21-5p, hsa-miR-3609, hsa-miR-520h,
hsa-miR-4468, hsa-miR-497-5p, hsa-miR-3646, hsa-miR-5089-3p, hsa-miR-505-3p, hsa-miR-5093, hsa-miR-5692b, hsa-miR-4272, hsa-miR-4724-5p, hsa-miR-219b-3p, hsa-miR-4703-5p, hsa-miR-4680-5p

microRNA set: PRICKLE2
